# extrinsic allergic alveolitis

Organism: Xenopus laevis
Source: Alliance of Genome Resources disease annotations
Evidence codes: IEA electronic annotation

An interstitial lung disease involving inflammation of alveoli and smallest airways (bronchioles) of the lung caused by an allergic reaction to inhaled organic dusts containing microorganisms or proteins, and chemicals. Symptoms include chills, cough, fever, malaise, shortness of breath, loss of appetite and weight loss.

Associated genes (22):
- ccl5.L (chemokine (C-C motif) ligand 5 L homeolog): marker via orthology, IEA based on CCL5 (Hsa)
- tnc.S (tenascin C S homeolog): marker via orthology, IEA based on TNC (Hsa)
- ace.L (angiotensin I converting enzyme L homeolog): marker via orthology, IEA based on ACE (Hsa)
- ccl5.S (chemokine (C-C motif) ligand 5 S homeolog): marker via orthology, IEA based on CCL5 (Hsa)
- cxcl9.S (C-X-C motif chemokine ligand 9 S homeolog): marker via orthology, IEA based on CXCL9 (Hsa)
- cxcr3.L (C-X-C motif chemokine receptor 3 L homeolog): marker via orthology, IEA based on CXCR3 (Hsa)
- il1b.S (interleukin 1 beta S homeolog): marker via orthology, IEA based on IL1B (Hsa)
- tnfrsf1a.L (TNF receptor superfamily member 1A L homeolog): marker via orthology, IEA based on TNFRSF1A (Hsa)
- cyp2k4.4.L (cytochrome P450 family 2 subfamily k member 4 gene 4 L homeolog): marker via orthology, IEA based on CYP2E1 (Hsa)
- cxcl10.S (C-X-C motif chemokine ligand 10 S homeolog): marker via orthology, IEA based on CXCL10 (Hsa)
- tnf.S (tumor necrosis factor S homeolog): implicated via orthology, IEA based on TNF (Hsa)
- tnf.L (tumor necrosis factor L homeolog): implicated via orthology, IEA based on TNF (Hsa)
- vegfa.L (vascular endothelial growth factor A L homeolog): marker via orthology, IEA based on VEGFA (Hsa)
- nos2.S (nitric oxide synthase 2 S homeolog): marker via orthology, IEA based on NOS2 (Hsa)
- tnc.L (tenascin C L homeolog): marker via orthology, IEA based on TNC (Hsa)
- vegfa.S (vascular endothelial growth factor A S homeolog): marker via orthology, IEA based on VEGFA (Hsa)
- cxcl10.L (C-X-C motif chemokine ligand 10 L homeolog): marker via orthology, IEA based on CXCL10 (Hsa)
- tnfrsf1a.S (TNF receptor superfamily member 1A S homeolog): marker via orthology, IEA based on TNFRSF1A (Hsa)
- nos2.L (nitric oxide synthase 2 L homeolog): marker via orthology, IEA based on NOS2 (Hsa)
- il1b.L (interleukin 1 beta L homeolog): marker via orthology, IEA based on IL1B (Hsa)
- cxcr3.S (C-X-C motif chemokine receptor 3 S homeolog): marker via orthology, IEA based on CXCR3 (Hsa)
- sftpa1.L (surfactant protein A1 L homeolog): marker via orthology, IEA based on SFTPA1 (Hsa)

Identifier: DOID:841
Synonyms: extrinsic allergic alveolitides; hypersensitivity pneumonitides; hypersensitivity pneumonitis
Parent terms: is a respiratory allergy; is a interstitial lung disease
Child terms with annotated genes: farmer's lung (2)
